# Dystonia-parkinsonism-hypermanganesemia syndrome

Organism: Homo sapiens
Source: Orphanet rare diseases and associated genes

A rare disorder of manganese transport characterized by progressive movement disorder and elevated blood manganese levels. Patients present in infancy or early childhood with loss of motor milestones, rapidly progressive dystonia, spasticity, bulbar dysfunction, and parkinsonism, resulting in loss of independent ambulation. Cognition may be impaired but is generally better preserved than motor function. Additional manifestations include abnormal head growth and skull deformities. Brain MRI shows abnormalities of the basal ganglia, variably also of other brain regions.

Associated genes (1):
- SLC39A14 (solute carrier family 39 member 14): disease-causing germline mutation(s), PMID:29382362 PMID:29685658 PMID:27231142

Identifier: ORPHA:521406
Parent terms: is a Disorder of manganese transport; is a Neurometabolic disease; is a Persistent combined dystonia; is a Rare syndromic intellectual disability without multiple congenital anomalies/dysmorphic syndrome
